# negative regulation of vesicle fusion (GO:0031339)

Organism: Mus musculus
Source: miEAA, GO Annotations indirect mature

microRNAs (5):
mmu-miR-124-3p, mmu-miR-223-3p, mmu-miR-320-3p, mmu-miR-34b-5p, mmu-miR-758-3p
